Phenotype: resistance to chemicals: decreased (diamide)
Species: Candida albicans SC5314
Database: Candida Genome Database phenotype annotations
Parent terms: is a resistance to chemicals: decreased

Genes whose perturbation gives this phenotype (2):
- PPZ1 (salt homeostasis regulator): null, homozygous diploid, classical genetics PMID:22750657
- SUR7 (Sur7p): null, homozygous diploid, classical genetics PMID:22202230
